Compounds and their targets, Probes & Drugs
Organism: Homo sapiens

PD136807: EGFR (covalent; biochemical pActivity 4.72; cellular pActivity 4.64)
PD136655: EGFR (covalent; biochemical pActivity 4.79); FLT3 (biochemical pActivity 6.69)
PD138742: EGFR (covalent; biochemical pActivity 4.83; cellular pActivity 4.83)
PD135695: EGFR (covalent; biochemical pActivity 4.89); ERBB2 (covalent; biochemical pActivity 4.88)
PD136808: EGFR (covalent; biochemical pActivity 4.8; cellular pActivity 4.47)
PD139293: EGFR (covalent; biochemical pActivity 4.8; cellular pActivity 4.8)
PD139027: EGFR (covalent; biochemical pActivity 4.94); ERBB2 (biochemical pActivity 5.8); KCNH2 (covalent)
PD139009: EGFR (covalent; biochemical pActivity 4.96)
PD135877: EGFR (covalent; biochemical pActivity 4.99; cellular pActivity 4.99); ERBB2 (covalent; biochemical pActivity 4.47)
PD136121: EGFR (covalent; biochemical pActivity 5.0)
PD136605: EGFR (covalent; biochemical pActivity 5.0)
PD138476: EGFR (covalent; biochemical pActivity 5.04; cellular pActivity 5.04)
PD138793: EGFR (covalent; biochemical pActivity 5.05; cellular pActivity 5.05)
KIN001-123: EGFR (covalent; biochemical pActivity 5.08)
PD136124: EGFR (covalent; biochemical pActivity 5.16)
PD137644: EGFR (covalent; biochemical pActivity 5.21); MKK7 (covalent; biochemical pActivity 5.58)
PD136122: EGFR (covalent; biochemical pActivity 5.22)
PD136123: EGFR (covalent; biochemical pActivity 5.22)
PD136999: EGFR (covalent; biochemical pActivity 5.22; cellular pActivity 5.16)
PD139002: EGFR (covalent; biochemical pActivity 5.23)
PD136665: EGFR (covalent; biochemical pActivity 5.25); BLK (biochemical pActivity 5.38); FLT3 (biochemical pActivity 6.81)
PD135878: EGFR (covalent; biochemical pActivity 5.28; cellular pActivity 5.28); ERBB2 (covalent; biochemical pActivity 4.93)
PD138795: EGFR (covalent; biochemical pActivity 5.2; cellular pActivity 5.2)
PD139298: EGFR (covalent; biochemical pActivity 5.36; cellular pActivity 5.36)
PD138456: EGFR (covalent; biochemical pActivity 5.36; cellular pActivity 6.6)
PD137556: EGFR (covalent; biochemical pActivity 5.39)
PD138754: EGFR (covalent; biochemical pActivity 5.3; cellular pActivity 5.3)
PD139014: EGFR (covalent; biochemical pActivity 5.4)
PD135892: EGFR (covalent; biochemical pActivity 5.42; cellular pActivity 5.42); ERBB2 (covalent; biochemical pActivity 4.47)
PD138757: EGFR (covalent; biochemical pActivity 5.44; cellular pActivity 5.44)
PD137028: EGFR (covalent; biochemical pActivity 5.45; cellular pActivity 5.33)
PD139004: EGFR (covalent; biochemical pActivity 5.46)
PD139015: EGFR (covalent; biochemical pActivity 5.51); ERBB2 (biochemical pActivity 7.01); KCNH2 (covalent)
PD137470: EGFR (covalent; biochemical pActivity 5.52)
PD138483: EGFR (covalent; biochemical pActivity 5.52; cellular pActivity 5.52)
PD138760: EGFR (covalent; biochemical pActivity 5.57; cellular pActivity 5.57)
PD135889: EGFR (covalent; biochemical pActivity 5.57; cellular pActivity 5.57); ERBB2 (covalent; biochemical pActivity 5.36)
PD139025: EGFR (covalent; biochemical pActivity 5.58); ERBB2 (biochemical pActivity 5.81)
PD135876: EGFR (covalent; biochemical pActivity 5.58; cellular pActivity 5.58); ERBB2 (covalent; biochemical pActivity 5.38)
PD138767: EGFR (covalent; biochemical pActivity 5.62; cellular pActivity 5.62)
